Organism: Homo sapiens
Source: Orphanet rare diseases and associated genes

Associated genes (9):
- KCNQ2 (potassium voltage-gated channel subfamily Q member 2): disease-causing germline mutation(s), PMID:31618474
- KCNT1 (potassium sodium-activated channel subfamily T member 1): disease-causing germline mutation(s) (gain of function), PMID:23086397
- PIGA (phosphatidylinositol glycan anchor biosynthesis class A): disease-causing germline mutation(s), PMID:31618474
- PLCB1 (phospholipase C beta 1): disease-causing germline mutation(s), PMID:22690784
- SCN1A (sodium voltage-gated channel alpha subunit 1): disease-causing germline mutation(s), PMID:21555645 PMID:20301494
- SCN2A (sodium voltage-gated channel alpha subunit 2): disease-causing germline mutation(s), PMID:31618474
- SLC12A5 (solute carrier family 12 member 5): disease-causing germline mutation(s) (loss of function), PMID:26333769
- SLC25A22 (solute carrier family 25 member 22): disease-causing germline mutation(s), PMID:24596948
- TBC1D24 (TBC1 domain family member 24): disease-causing germline mutation(s) (loss of function), PMID:23526554

Disease: Epilepsy of infancy with migrating focal seizures
A rare epileptic and developmental encephalopathy characterized by seizure onset during the first months of life, focal seizures arising independently in both hemispheres, marked drug resistance, and severe, long-term cognitive disability.
Identifier: ORPHA:293181
Parent terms: is a Neurological channelopathy of the central nervous system due to a genetic sodium channel defect; is a Neonatal/infantile-onset epilepsy syndrome; is a Channelopathy with epilepsy
